PMC6905042 F2
Homo sapiens, Enrichr library PFOCR Pathways 2023

Study: PMC6905042
Set type: genes read from a pathway figure of a published paper
Resource: https://pfocr.wikipathways.org/

Genes (11):
TNKS RAB14 CCNY LRP5 LRP6 JRK SOX7 RNF43 ZNRF3 CDH1 CCNG2
